Organism: Xenopus tropicalis
Source: Gene Ontology annotations
Aspect: molecular function
Evidence codes: IBA biological aspect of ancestor; ISS sequence or structural similarity

Genes annotated directly (2):
- castor1: enables, IBA
- slc7a6 (solute carrier family 7 (amino acid transporter light chain, y+L system), member 6): enables, ISS

GO term: arginine binding
Binding to 2-amino-5-(carbamimidamido)pentanoic acid.
Identifier: GO:0034618
Synonyms: Arg binding
Parent terms: is a amino acid binding; is a carboxylic acid binding; is a cation binding
